# TUBB2B

Organism: Homo sapiens
Source: Harmonizome dataset Pathway Commons Protein-Protein Interactions
Set type: interacting protein
Association: protein-protein associations from low-throughput or high-throughput protein-protein interaction data
Measurement: association by data aggregation

tubulin, beta 2B class IIb. The protein encoded by this gene is a beta isoform of tubulin, which binds GTP and is a major component of microtubules. This gene is highly similar to TUBB2A and TUBB2C. Defects in this gene are a cause of asymmetric polymicrogyria. [provided by RefSeq, Mar 2010] (NCBI Entrez Gene Database, 347733)

Genes (406):
LRRK2, RAB7A, TMPO, PCBP2, GATAD2A, FKBP4, HRNR, PSMC2, HNRNPA2B1, TUBA1B, GCDH, KNDC1, HUWE1, VCP, ATP5F1A, FOS, PHB2, RPL7, OSGEP, STMN4, SLC25A4, PEX1, CACNA1A, ENO3, PKM,
DHX9, MAP3K3, TECR, TUBB6, MICOS13, SCO2, SSBP1, SUMO1, DNM2, MARS1, NDUFA8, STAT3, CSNK2B, FBXO6, DDOST, TNFRSF1A, IARS1, TUFM, RPL6, BID, S100A11, PI4KA, FANCI, XPO1, RPL21,
MAGED1, RPL29, SEC22B, CDKN1A, TARS2, UBE2S, ACOT8, DIAPH2, SHC1, IFIH1, HSPA8, MAP3K1, CDIPT, HEATR1, MAP2K2, SLC25A13, AURKB, SDF2L1, RPS26, SSR1, SLC25A19, JUP, TCP1, ASB17, MAIP1,
MAP3K14, COXFA4, SLC25A33, IQGAP2, SLC25A5, SLC39A7, USP7, IKBKB, TCP11L1, SPRR2E, CD81, PGAM5, ELOC, CKB, CDC42EP1, FAR1, PGK1, AGK, HSPA4, PEX14, RIPK3, COPG2, BSG, ASPH, TUBA1C,
HSPH1, TAB1, HSPA9, CLN6, SLC1A5, ATP2A2, ARL2, STIP1, SRPRB, SPRR2B, AHCY, PEX16, METTL22, KIF11, NUP93, TUBB, HNRNPF, MAPRE2, NUP205, DDB1, NEFH, ACTA1, RPLP1, DDX6, SEC61B,
DNAJA1, GNPAT, SLC25A21, KRT10, TUBA4A, PRDX3, MAP1A, SLC7A5, HNRNPAB, ECPAS, PPP2R5E, SUMO2, GANAB, SLC25A3, SPTLC1, PSMD3, HSP90AB1, ILF2, ENO2, MAGED2, TIMM13, IPO7, UBC, HSPA1L, AP1G1,
PPP2CA, SLC16A1, RGS2, BAG2, H1-1, DHRS4, KDELR2, PEX10, ERP44, ATP1A1, STAT1, DYNC2H1, CCDC85C, HSP90AA1, RPS27, HNRNPM, HSPA6, SMC3, GTF3C1, PPP6C, FOXK1, PDRG1, SPRR2G, TUBAL3, TOMM34,
PPP2R5C, RARS1, TRIM28, HNRNPR, TOMM70, RPL13, HNRNPH1, MYH9, CCT8, FKBP5, MTA2, MAT2A, POLR2H, LAGE3, CANX, SLC2A1, DYNC1H1, MGME1, STUB1, DNM1L, CCT7, RFC3, ILF3, NUCLEOLIN, THOC2,
TP53, RELA, HTT, TOMM22, DNAJA3, TIMMDC1, TUBB4A, PRKDC, ABCD3, WDR6, SNRPF, CNOT1, RPAP3, RPL3, CCT2, TUBB3, SEC61A1, MYO10, ADRM1, ATP5F1C, CCT6A, RPL18, RPL35, PEX13, RPN2,
DPM1, HSPA4L, PIP, GLUD1, EMD, RUVBL1, HSD17B12, CNP, VIM, TUBB2A, OSBPL8, CUL3, PEX2, HSPBP1, PPP6R3, TUBB4B, RAB8A, CEP250, HAX1, SLC25A22, CALM1, RBBP7, TUBA1A, FKBP8, C8orf33,
PPP2R1A, DIAPH1, RPL31, RPS18, RIPK2, MTA1, IMMT, COPB1, TMED10, RHBDD2, ACTC1, TNFRSF1B, HNRNPK, TIMM50, H1-6, S100A8, CYB5R3, RPL23, PELO, YBX1, SPRR2A, SLC25A11, FOXK2, RPL24, ENO1,
ACTG1, PGRMC1, HYOU1, HADHA, DSP, CCT4, RPLP0, PEX19, LRPPRC, FAF2, SLC25A1, POLR2E, ACTB, RAB1B, HNRNPD, SLC25A6, ATP5MK, ATXN10, TUBG2, XPOT, LYPLAL1, CDC37, PEX5, HIGD1A, FASN,
STT3A, CFL1, OPTN, HDAC6, RPS7, ATP5PO, LETM1, ATP5MF, HNRNPA1, EEF1A1, PRPF8, IFT54, HSD17B4, TMEM33, AKAP8L, GIGYF2, STMN1, DNAJA4, HACD3, CLPP, MAP3K7, ACTN1, INPPL1, ARHGEF2, ACTN4,
CCT5, KPNA2, KRT9, DARS1, CEPT1, SYNCRIP, SDHA, SF3B3, TIMM23, MAP4, HSPA5, EIF3H, DCTN1, ATAD1, XRCC6, ESYT2, PRDX1, MAD2L1, CHD4, SMC4, VDAC1, DNAJB11, STAT2, AGPS, LZTR1,
PEX3, SPRR2D, HNRNPC, XPO5, POLDIP2, RPN1, ADAR, IRS4, SSR3, SLC25A10, TRAP1, CAD, COPA, EPRS1, DNAJB1, RPS4X, GTF3C5, MTHFD2, EEF1A1P5, SLC25A12, HNRNPU, IMPDH2, IQGAP1, RUVBL2, SDF4,
MBD3, ALG1, HSPA1B, TTC4, RCN2, TRAF6, PSMC5, LARS1, MLF2, RPL5, TRAFD1, YWHAE, ITGA4, GTF3C3, GTF3C6, TTC1, ANXA7, CCT3, TUBB8, EIF3I, SLC3A2, CLPX, MDK, RACK1, PHB1,
GCN1, SSR4, EIF3B, RBMX, PHGDH, DNAJA2

Link: http://www.ncbi.nlm.nih.gov/gene/347733
